GO term: regulation of focal adhesion assembly
Species: Xenopus tropicalis
Database: Gene Ontology annotations
Description: Any process that modulates the frequency, rate or extent of focal adhesion formation, the establishment and maturation of focal adhesions.
Identifier: GO:0051893
Parent terms: is a regulation of cell-matrix adhesion; is a regulation of cell-substrate junction assembly
Regulates: regulates focal adhesion assembly
Child terms with annotated genes: positive regulation of focal adhesion assembly (1); negative regulation of focal adhesion assembly (1)
Aspect: biological process
Evidence codes: IBA biological aspect of ancestor; IEA electronic annotation

Genes annotated directly (3):
- dusp3 (dual specificity phosphatase 3): acts upstream of or within, IEA
- macf1 (microtubule actin crosslinking factor 1): involved in, IBA
- limch1 (LIM and calponin homology domains 1): involved in, IBA

Further genes annotated to more specific terms (2):
itgb1bp1, thy1
